Organism: Homo sapiens
Source: Harmonizome dataset HMDB Metabolites of Enzymes
Set type: metabolite
Association: protein-metabolite associations by manual literature curation
Measurement: association by literature curation

Genes (26):
APOC2, CEL, CES1, DGAT1, DGAT2, GPAT3, LIPC, LIPE, LIPF, LIPG, LPL, MGLL, MOGAT1, MOGAT2, MOGAT3, MTTP, P4HB, PLB1, PLIN4, PNLIP, PNLIPRP1, PNLIPRP2, PNLIPRP3, PNPLA2, PNPLA3,
PNPLA4

Set: TG(18:2(9Z,12Z)/16:0/20:5(5Z,8Z,11Z,14Z,17Z))[iso6]
Link: http://www.hmdb.ca/metabolites/HMDB10475
